# mast cell mediated immunity

Organism: Homo sapiens
Source: Gene Ontology annotations
Aspect: biological process
Evidence codes: IEP expression pattern

Any process involved in the carrying out of an immune response by a mast cell.

Genes annotated directly (1):
- SERPINB9 (serpin family B member 9): involved in, IEP PMID:15739160

Further genes annotated to more specific terms (22):
- PIK3CG (phosphatidylinositol-4,5-bisphosphate 3-kinase catalytic subunit gamma)
- SLC18A2 (solute carrier family 18 member A2)
- FCER1A (Fc epsilon receptor Ia)
- LYN (LYN proto-oncogene, Src family tyrosine kinase)
- CHGA (chromogranin A)
- S100A13 (S100 calcium binding protein A13)
- GRP (gastrin releasing peptide)
- MILR1 (mast cell immunoglobulin like receptor 1)
- GPR15LG (G protein-coupled receptor 15 ligand)
- GNAI1 (G protein subunit alpha i1)
- SCN11A (sodium voltage-gated channel alpha subunit 11)
- MRGPRX2 (MAS related GPR family member X2)
- CBL (Cbl proto-oncogene)
- BTK (Bruton tyrosine kinase)
- SNAP23 (synaptosome associated protein 23)
- CLNK (cytokine dependent hematopoietic cell linker)
- KIT (KIT proto-oncogene, receptor tyrosine kinase)
- GNAQ (G protein subunit alpha q)
- RAB44 (RAB44, member RAS oncogene family)
- NR4A3 (nuclear receptor subfamily 4 group A member 3)
- PIK3CD (phosphatidylinositol-4,5-bisphosphate 3-kinase catalytic subunit delta)
- IGHE (immunoglobulin heavy constant epsilon)

Identifier: GO:0002448
Parent terms: is a myeloid leukocyte mediated immunity
Child terms with annotated genes: mast cell degranulation (22)
